microRNA set: intercalated disc (GO:0014704)
Species: Rattus norvegicus
Database: miEAA, GO Annotations indirect mature

microRNAs (10):
- rno-miR-1-3p
- rno-miR-124-3p
- rno-miR-151-5p
- rno-miR-16-5p
- rno-miR-200a-3p
- rno-miR-26b-5p
- rno-miR-290
- rno-miR-29b-3p
- rno-miR-30c-5p
- rno-miR-543-5p
